Organism: Xenopus tropicalis
Source: Gene Ontology annotations
Aspect: biological process
Evidence codes: IBA biological aspect of ancestor; IEA electronic annotation; ISS sequence or structural similarity

Genes annotated directly (1):
- fmr1 (fragile X messenger ribonucleoprotein 1): acts upstream of or within, ISS | involved in, IBA

Genes annotated directly: acts upstream of or within, IEA (5):
nutf2, LOC100490733, nup35, nxf1, nxt2

Genes annotated directly: involved in, IBA (4):
frx1l, fxr1, LOC100487104, slbp

Further genes annotated to more specific terms (30):
mcm3ap nup107 nup88 thoc1 nup214 thoc6 alyref ddx39a thoc2 ddx19b iws1 nup93 gle1 tpr ncbp1 sarnp pcid2 eny2 ddx25 thoc7 ddx39b poldip3 fyttd1 nup85 zc3h11a
LOC100497901 nup133 sem1 thoc3 thoc5

GO term: mRNA transport
The directed movement of mRNA, messenger ribonucleic acid, into, out of or within a cell, or between cells, by means of some agent such as a transporter or pore.
Identifier: GO:0051028
Parent terms: is a RNA transport
Child terms with annotated genes: mRNA export from nucleus (34)
